Gene list: Geographic Atrophy
Species: Homo sapiens
Database: Enrichr library DisGeNET
Set type: genes associated with a disease
Resource: https://www.disgenet.org

Genes (56):
NPLOC4 COL4A3 AMD1 C9 CASP8 ADAMTS9-AS2 ARHGAP21 CFHR3 RDH5 CNN2 RAD51B B3GLCT SLC16A8 CFHR5 ARMS2 PRPH2 COL8A1 APOE C3 LRPAP1 CD59 TLR3 IL6 ABCA1 CETP
RPE TRPM3 CFD NLRP3 LIPC CFB PILRA HDAC9 CFH MIR301A HTRA1 PBX2 WHR1 KCNT2 TMEM97 SRPK2 TST FUT6 CRP DICER1 MIR424 BLOC1S1-RDH5 AMD1P2 CFHR1 SYN3
SKIC2 VEGFA CFI ACAD10 ABCA4 PLXNA2
